Relations of Homo sapiens CDK20 in curated interaction databases, through Pathway Commons

CDK20 interacts with ACMSD (IntAct/BioGRID) [PMID 28514442]; AHSA1 (BioGRID) [PMID 28534518]; AK2 (IntAct/BioGRID) [PMID 32707033]; ALDH3B1 (BioGRID) [PMID 33961781]; AP5B1 (BioGRID) [PMID 33961781]; APOD (IntAct/BioGRID) [PMID 32707033]; ATP1A1 (IntAct/BioGRID) [PMID 23602568]; BAG5 (BioGRID) [PMID 33961781]; CAD (IntAct/BioGRID) [PMID 32707033]; CANX (IntAct/BioGRID) [PMID 32707033]; CCNH (BioGRID/HPRD) [PMID 18508765]; CCZ1 (BioGRID) [PMID 33961781]; CCZ1B (BioGRID) [PMID 33961781]; CDC37 (IntAct/BioGRID) [PMID 32707033]; CDC42EP1 (BioGRID) [PMID 28534518, 33961781]; CDK12 (IntAct/BioGRID) [PMID 23602568]; CDK2 (BioGRID/HPRD) [PMID 14597612]; CDK5 (IntAct/BioGRID) [PMID 26186194, 28514442, 33961781]; CDK7 (IntAct/BioGRID) [PMID 26186194, 28514442, 33961781]; CFAP20 (IntAct/BioGRID) [PMID 27173435, 28514442, 33961781]; CILK1 (BioGRID) [PMID 16954377]; CPNE7 (BioGRID) [PMID 33961781]; CSNK2B (BioGRID/HPRD) [PMID 18508765]; CTPS2 (BioGRID) [PMID 33961781]; DHX32 (BioGRID) [PMID 33961781].
CDK20 interacts with EDRF1 (BioGRID) [PMID 33961781]; EEF2 (IntAct/BioGRID) [PMID 23602568]; ERC1 (IntAct/BioGRID) [PMID 23602568]; ESRP2 (BioGRID) [PMID 33961781]; FANCD2 (IntAct/BioGRID) [PMID 23602568]; FBXW5 (BioGRID) [PMID 33961781]; FKBP5 (IntAct/BioGRID) [PMID 32707033]; FKBP8 (IntAct/BioGRID) [PMID 23602568, 28534518, 32707033, 33961781]; FOXJ1 (IntAct/BioGRID) [PMID 25609649, 28514442, 33961781]; FTL (BioGRID) [PMID 33961781]; FZR1 (BioGRID) [PMID 33306668]; GCN1 (IntAct/BioGRID) [PMID 32707033]; GGT7 (IntAct/BioGRID) [PMID 32707033]; GTF2IRD1 (HPRD) [PMID 18508765]; GTF2IRD2 (BioGRID) [PMID 18508765]; HAX1 (IntAct/BioGRID) [PMID 28514442]; HDAC1 (IntAct/BioGRID) [PMID 27173435]; HEXIM1 (BioGRID) [PMID 29845934]; HLA-C (IntAct/BioGRID) [PMID 32707033]; HPS5 (BioGRID) [PMID 33961781]; HSP90AA1 (IntAct/BioGRID) [PMID 32707033]; HSP90AB1 (IntAct/BioGRID) [PMID 32707033]; HSP90AB4P (IntAct/BioGRID) [PMID 32707033]; HSPA2 (BioGRID) [PMID 33961781]; HSPA6 (BioGRID) [PMID 33961781].
CDK20 interacts with HSPA8 (BioGRID) [PMID 33961781]; KEAP1 (BioGRID) [PMID 28534518]; KLRC1 (BioGRID) [PMID 33961781]; LARP7 (BioGRID) [PMID 29845934]; LBR (BioGRID) [PMID 28534518]; LPCAT1 (IntAct/BioGRID) [PMID 32707033]; MADD (BioGRID) [PMID 33961781]; MAGED2 (BioGRID) [PMID 23602568]; MAK (IntAct/BioGRID) [PMID 21986944]; MAP2K3 (BioGRID) [PMID 33961781]; METTL13 (BioGRID) [PMID 33961781]; MTO1 (BioGRID) [PMID 33961781]; NDUFS3 (BioGRID) [PMID 28534518]; NEDD1 (BioGRID) [PMID 33961781]; NEU3 (BioGRID) [PMID 33961781]; NFXL1 (BioGRID) [PMID 33961781]; NME2 (IntAct) [PMID 23602568]; NOP58 (IntAct/BioGRID) [PMID 23602568]; NPEPPS (BioGRID) [PMID 28534518]; NTPCR (IntAct/BioGRID) [PMID 23602568]; PANK4 (BioGRID) [PMID 18508765]; PASK (BioGRID) [PMID 33961781]; PIPSL (BioGRID) [PMID 33961781]; POLR2B (IntAct/BioGRID) [PMID 23602568]; PPP5C (BioGRID) [PMID 16954377].
CDK20 interacts with PRIM2 (BioGRID) [PMID 33961781]; PSMB2 (IntAct/BioGRID) [PMID 23602568]; PSMB5 (BioGRID) [PMID 23602568]; PSMC6 (IntAct/BioGRID) [PMID 23602568]; PSMD1 (IntAct/BioGRID) [PMID 23602568]; RAD50 (BioGRID) [PMID 33961781]; RAF1 (BioGRID) [PMID 23602568]; RBBP4 (IntAct/BioGRID) [PMID 23602568]; RFX3 (IntAct/BioGRID) [PMID 27173435]; RHOT1 (BioGRID) [PMID 28534518]; RIGI (BioGRID) [PMID 32513696]; RLIM (BioGRID) [PMID 33961781]; RPS6KA4 (BioGRID) [PMID 33961781]; RPTOR (BioGRID) [PMID 33961781]; SLC9A6 (IntAct/BioGRID) [PMID 28514442, 33961781]; SMC1A (IntAct/BioGRID) [PMID 23602568]; SSR4 (IntAct) [PMID 23602568]; STIP1 (IntAct/BioGRID) [PMID 32707033]; STK11IP (BioGRID) [PMID 33961781]; STUB1 (IntAct/BioGRID) [PMID 23602568, 32707033]; TANGO6 (BioGRID) [PMID 33961781]; TCP11L1 (BioGRID) [PMID 33961781]; TIMM13 (IntAct/BioGRID) [PMID 32707033]; TRABD (IntAct/BioGRID) [PMID 32707033]; TRAFD1 (IntAct/BioGRID) [PMID 23602568].
CDK20 interacts with TRIM2 (IntAct/BioGRID) [PMID 26871637]; TRIM65 (BioGRID) [PMID 33961781]; TUBA1A (BioGRID) [PMID 33961781]; TUBA1C (BioGRID) [PMID 33961781]; TUBA4A (BioGRID) [PMID 33961781]; TUBB (BioGRID) [PMID 33961781]; TUBB3 (BioGRID) [PMID 33961781]; UBE2S (BioGRID) [PMID 33961781]; VPS13C (BioGRID) [PMID 33961781]; WDR6 (BioGRID) [PMID 33961781]; WRAP53 (BioGRID) [PMID 33961781]; XYLT2 (IntAct/BioGRID) [PMID 27173435]; YES1 (BioGRID) [PMID 33961781]; ZNF146 (BioGRID) [PMID 23602568]; ZNG1A (BioGRID) [PMID 33961781]; ZNG1C (BioGRID) [PMID 33961781].